Organism: Candidozyma auris
Source: Gene Ontology annotations
Aspect: biological process
Evidence codes: IEA electronic annotation

Genes annotated directly (2):
- B9J08_001407: acts upstream of or within, IEA
- CJI97_001197: acts upstream of or within, IEA

GO term: protein retention in ER lumen
The retention in the endoplasmic reticulum (ER) lumen of soluble resident proteins. Sorting receptors retrieve proteins with ER localization signals, such as KDEL and HDEL sequences or some transmembrane domains, that have escaped to the cis-Golgi network and return them to the ER. Abnormally folded proteins and unassembled subunits are also selectively retained in the ER.
Identifier: GO:0006621
Parent terms: is a maintenance of protein localization in endoplasmic reticulum
